PMC2592809__F9
Homo sapiens, Harmonizome dataset PFOCR Pathway Figure Associations 2024

Scheme summarises different intracellular pathways during osteoblast differentiation which include promoting (blue) and inhibiting (red) factors and are mainly mediated by Smad proteins (Pathway Figure Optical Character Recognition, )

Study: PMC2592809
Link: https://pfocr.wikipathways.org/figures/PMC2592809__F9.html
Set type: pathway
Association: protein-pathway associations extracted from figures in published literature
Measurement: association by literature curation

Genes (13):
- ACTR2 (actin related protein 2)
- BMP2 (bone morphogenetic protein 2)
- CA1 (carbonic anhydrase 1)
- CTNNB1 (catenin beta 1)
- DLX3 (distal-less homeobox 3)
- DLX5 (distal-less homeobox 5)
- EBP (EBP cholestenol delta-isomerase)
- MSX2 (msh homeobox 2)
- RUNX2 (RUNX family transcription factor 2)
- SKI (SKI proto-oncogene)
- SMAD6 (SMAD family member 6)
- SMAD7 (SMAD family member 7)
- WNT3A (Wnt family member 3A)
